GO term: histone demethylase activity
Species: Candida albicans SC5314
Database: Gene Ontology annotations
Description: Catalysis of the removal of a methyl group from a histone.
Identifier: GO:0032452
Parent terms: is a protein demethylase activity; is a histone modifying activity
Child terms with annotated genes: histone H3 demethylase activity (4)
Aspect: molecular function
Evidence codes: IBA biological aspect of ancestor

Genes annotated directly (1):
- CAALFM_CR00750CA: enables, IBA

Further genes annotated to more specific terms (4):
- CAALFM_C105750CA (uncharacterized protein)
- CAALFM_C400260WA (histone demethylase)
- CAALFM_C402570CA (uncharacterized protein)
- CAALFM_C402690WA (uncharacterized protein)
